# Tc17, Skin

Organism: Mus musculus
Source: singleCellBase
Tissue: Skin

Markers, PMID 30523076 (4):
Ptprc, CD8beta, Ccr6, Thy1

Papers: Commensal-specific T cell plasticity promotes rapid tissue adaptation to injury
